Organism: Mus musculus
Source: Mouse Genome Informatics, Mammalian Phenotype annotations of single-gene genotypes

Genes whose perturbation gives this phenotype (19):
- Axin1 (axin 1): Axin1<Fu>/Axin1<Fu> PMID:17246824
- Ctnnbip1 (catenin beta interacting protein 1): Ctnnbip1<tm1Taki>/Ctnnbip1<tm1Taki> PMID:17803964
- Emx2 (empty spiracles homeobox 2): Emx2<tm1Sia>/Emx2<tm1Sia> PMID:9165114
- Eya1 (EYA transcriptional coactivator and phosphatase 1): Eya1<tm1Rilm>/Eya1<tm1Rilm> PMID:10471511
- Fmn1 (formin 1): Fmn1<tm1Awb>/Fmn1<tm1Awb> PMID:9234242
- Gdf11 (growth differentiation factor 11): Gdf11<tm1Sjl>/Gdf11<tm1Sjl> PMID:12729564; Gdf11<tm1Sjl>/Gdf11<+> PMID:12729564
- Gdnf (glial cell line derived neurotrophic factor): Gdnf<tm1Rosl>/Gdnf<tm1Rosl> PMID:8657308
- Gfra1 (glial cell line derived neurotrophic factor family receptor alpha 1): Gfra1<tm1Rosl>/Gfra1<tm1Rosl> PMID:9697851; Gfra1<tm1Bjh>/Gfra1<tm1Bjh> PMID:10682708
- Grem1 (gremlin 1, DAN family BMP antagonist): Grem1<tm1Azun>/Grem1<tm1Azun> PMID:15201225; Grem1<ld>/Grem1<ld> PMID:15198975
- Ilk (integrin linked kinase): Ilk<tm8.1Ref>/Ilk<tm8.1Ref> PMID:19829382; Ilk<tm9.1Ref>/Ilk<tm9.1Ref> PMID:19829382
- Itga8 (integrin alpha 8): Itga8<tm1Lfr>/Itga8<tm1Lfr> PMID:9054500
- Lama5 (laminin, alpha 5): Lama5<tm1Jhm>/Lama5<tm1Jhm> PMID:10625553
- Lhx1 (LIM homeobox protein 1): Lhx1<tm1Bhr>/Lhx1<tm1Tmj> PMID:15930111
- Mybphl (myosin binding protein H-like): Mybphl<tm1b(KOMP)Wtsi>/Mybphl<tm1b(KOMP)Wtsi>
- Npnt (nephronectin): Npnt<em1Zhwe>/Npnt<em1Zhwe> PMID:34049960
- Pax2 (paired box 2): Pax2<tm1Pgr>/Pax2<tm1Pgr> PMID:8575306; Pax2<tm1Cjt>/Pax2<tm1Cjt> PMID:11804780; Pax2<tm1Mbu>/Pax2<tm1Mbu> PMID:10934015; 1 more
- Ret (ret proto-oncogene): Ret<tm1Cos>/Ret<tm1Cos> PMID:7595168
- Sall1 (spalt like transcription factor 1): Sall1<tm1Ryn>/Sall1<tm1Ryn> PMID:11688560; Sall1<tm2Ryn>/Sall1<tm2Ryn> PMID:11688560
- Unk (unkempt family zinc finger): Unk<tm1a(KOMP)Wtsi>/Unk<tm1a(KOMP)Wtsi>

Phenotype: absent ureter
missing the tube that conducts the urine from the renal pelvis to the bladder
Identifier: MP:0003722
Parent terms: is a abnormal ureter morphology
